euchromatin
Sus scrofa, Gene Ontology annotations

A dispersed and relatively uncompacted form of chromatin that is in a transcription-competent conformation.

Identifier: GO:0000791
Synonyms: transcriptionally active chromatin
Parent terms: is a chromatin
Aspect: cellular component
Evidence codes: IEA electronic annotation

Genes annotated directly (2):
- SP1 (Sp1 transcription factor): is active in, IEA
- TRNP1 (TMF1 regulated nuclear protein 1): colocalizes with, IEA

Genes annotated directly: located in, IEA (37):
ICE1 EXOSC4 BCAS3 TRIM24 MYOD1 TCF23 EXOSC3 KMT2E ELL CTR9 CREB1 H2AZ1 H1-0 POU4F2 POLR2A ID2 HIF1A SMARCA4 CECR2 H3-3A UHRF1 AFF4 JUN CBX2 ESR1
NR1H4 H1-3 SETD5 DNMT3A PELP1 PADI2 ICE2 TRIM28 CTNNB1 ZC3H8 TCF3 ALKBH1
